# Clear cell papillary renal cell carcinoma

Organism: Homo sapiens
Source: DisGeNET, all sources
Class: Neoplastic Process

Score 0.3 or more (3):
- MITF (melanocyte inducing transcription factor)
- HNF1A (HNF1 homeobox A)
- PBRM1 (polybromo 1)

Score below 0.1, mostly text-mined (16):
- VHL (von Hippel-Lindau tumor suppressor)
- ELOC (elongin C)
- CA9 (carbonic anhydrase 9)
- KRT7 (keratin 7)
- CDC73 (cell division cycle 73)
- EGFR (epidermal growth factor receptor)
- GATA3 (GATA binding protein 3)
- HIF1A (hypoxia inducible factor 1 subunit alpha)
- KRAS (KRas proto-oncogene, GTPase)
- KRT14 (keratin 14)
- MME (membrane metalloendopeptidase)
- SDHB (succinate dehydrogenase complex iron sulfur subunit B)
- SLC2A1 (solute carrier family 2 member 1)
- VDR (vitamin D receptor)
- AMACR (alpha-methylacyl-CoA racemase)
- MIR1202 (microRNA 1202)

UMLS: C4518333
